igf2bp2
Homo sapiens, Harmonizome dataset GeneRIF Biological Term Annotations

insulin-like growth factor 2 mRNA binding protein 2. This gene encodes a member of the IGF-II mRNA-binding protein (IMP) family. The protein encoded by this gene contains four KH domains and two RRM domains. It functions by binding to the 5' UTR of the insulin-like growth factor 2 (IGF2) mRNA and regulating IGF2 translation. Alternative promoter usage and alternate splicing result in multiple variants encoding different isoforms. [provided by RefSeq, May 2014] (NCBI Entrez Gene Database, 10644)

Set type: biological term
Association: gene-biological term associations from literature-supported statements describing functions of genes
Measurement: association by literature curation

Genes (20):
SRR, GCK, MTNR1B, CDKAL1, CDC123, CAMK1D, PPARG, KIF11, IGF2, KCNQ1, IDE, KCNJ11, TNFRSF13B, HHEX, CDKN2A, IGF2BP2, IGFBP2, CDKN2B, TCF7L2, SLC30A8
